KRT222 (Homo sapiens): relations recorded in curated interaction databases

KRT222 interacts with ATG16L1 (BioGRID) [PMID 33961781]; BAG6 (IntAct) [PMID 32814053]; BCAS2 (BioGRID) [PMID 33961781]; CASP6 (IntAct) [PMID 32814053]; CCDC102A (BioGRID) [PMID 33961781]; CCK (IntAct) [PMID 32814053]; CEP152 (BioGRID) [PMID 33961781]; CEP164 (BioGRID) [PMID 33961781]; CEP63 (BioGRID) [PMID 33961781]; CROCC (BioGRID) [PMID 33961781]; CSTF2 (IntAct/BioGRID) [PMID 30021884]; DSCAM (IntAct) [PMID 35914814]; EPB41 (BioGRID) [PMID 33961781]; EPB41L1 (BioGRID) [PMID 33961781]; EPB41L2 (BioGRID) [PMID 33961781]; EPB41L3 (BioGRID) [PMID 33961781]; EXOC4 (BioGRID) [PMID 33961781]; EXOC5 (BioGRID) [PMID 33961781]; FAAP100 (BioGRID) [PMID 33961781]; FMR1 (IntAct) [PMID 31413325]; GNMT (BioGRID) [PMID 33961781]; HEXIM1 (BioGRID) [PMID 29845934]; HOOK2 (BioGRID) [PMID 33961781]; HSPA12A (BioGRID) [PMID 33961781]; HSPA6 (IntAct/BioGRID) [PMID 32296183].
KRT222 interacts with HSPB1 (IntAct) [PMID 32814053]; ICAM5 (IntAct) [PMID 32814053]; ITSN1 (IntAct) [PMID 35914814]; KDM1A (IntAct/BioGRID) [PMID 23455924]; KIF1B (IntAct) [PMID 32814053]; KLF11 (IntAct) [PMID 32814053]; LAMP2 (IntAct) [PMID 32814053]; NEFM (BioGRID) [PMID 33961781]; PEX1 (IntAct) [PMID 32814053]; PLEC (BioGRID) [PMID 33961781]; PRPF19 (BioGRID) [PMID 33961781]; RAN (IntAct) [PMID 32814053]; RNF208 (BioGRID) [PMID 31862882]; RUFY3 (BioGRID) [PMID 33961781]; SPAG5 (BioGRID) [PMID 33961781]; TACC1 (BioGRID) [PMID 33961781]; TXLNA (BioGRID) [PMID 33961781]; WFS1 (IntAct) [PMID 32814053].